# GO0046696 lipopolysaccharide receptor complex

Organism: Mus musculus
Source: miEAA, miRWalk GO mature

microRNAs (4):
mmu-let-7e, mmu-let-7e-5p, mmu-miR-1a-3p, mmu-miR-425-5p
